microRNA set: Esr2
Species: Mus musculus
Database: miEAA, miRTarBase mature

microRNAs (1):
- mmu-miR-503-5p
